Organism: Homo sapiens
Source: Harmonizome dataset DisGeNET Gene-Disease Associations
Set type: disease
Association: gene-disease associations curated from genetic association studies
Measurement: genetic association by data aggregation from genome-wide association and other genetic association studies

Genes (31):
GALM, LEP, BRD2, CETN1, S100A8, DMD, SDF4, OTC, CYP51A1, LGALS7, GALK1, GALT, GP2, SPARC, S100A1, UGP2, GAL, IL11, PAH, S100B, SEPTIN4, CASP3, MAP1B, LGALS7B, BEST1,
LGALS1, GALE, G6PD, IGF1, UGT8, AMH

Set: Classical Galactosemia
Link: https://www.disgenet.org/browser/0/1/0/C0268151
